# SB 206553

Organism: Homo sapiens
Source: DSigDB
Evidence: ChEMBL activity

Targets (10):
- CBX1 (chromobox 1): Potency 39810.7 nM
- CYP1A2 (cytochrome P450 family 1 subfamily A member 2): AC50 25.12 nM; AC50 3.98 nM
- CYP3A4 (cytochrome P450 family 3 subfamily A member 4): AC50 12589.2 nM; AC50 7943.28 nM; Potency 7943.3 nM; Potency 12589.3 nM
- EHMT2 (euchromatic histone lysine methyltransferase 2): Potency 9466.2 nM
- KDM4E (lysine demethylase 4E): Potency 35481.3 nM
- NPC1 (NPC intracellular cholesterol transporter 1): Potency 3662.6 nM
- PKM (pyruvate kinase M1/2): Potency 6309.6 nM
- RAB9A (RAB9A, member RAS oncogene family): Potency 3162.3 nM
- THPO (thrombopoietin): Potency 1000.0 nM
- TP53 (tumor protein p53): Potency 10000.0 nM
